Gene list: BL1258 (MDM4)
Species: Homo sapiens
Database: Harmonizome dataset NURSA Protein Complexes
Set type: protein complex
Association: protein-protein complex associations by identification of protein in complex recovered using IP-MS
Measurement: protein complex by immuno-precipitation followed by mass spectrometry

Genes (280):
LPIN1, HCFC1, LARP1B, HNRNPK, FLNA, ILF2, THRAP3, SPEN, PKM, NACA, NHP2, HNRNPA0, HNRNPA2B1, PCBP2, HNRNPH2, HDGF, ZNF326, SF3B3, KHDRBS1, RPS3, TRA2B, MTREX, VCP, EEF1G, RSRC2,
NOP56, PTBP1, DSP, HNRNPM, RFC1, BRPF3, SRSF6, EEF2, TRA2A, POLDIP3, RPSA, CBR1, MARS1, PRKDC, PSMB2, DDB1, PNO1, H1-1, RPL15, RPLP2, TOP2B, RFC2, TOP2A, FLG2, CDC5L,
THOC6, PRPF4, HNRNPU, RBM14, VIRMA, GTF3C2, SYNCRIP, PWP2, SLTM, RPL21, IQGAP1, RACGAP1, EFTUD2, CLTC, CCT5, RPS13, U2AF1, ZC3H13, EEF1A2, SRSF10, RPS6, MTHFD1, CKAP5, RPL10A, HSP90B1,
MRE11, HNRNPF, RPS15, CNOT3, SCAF11, LMNA, YTHDC1, NOLC1, RRP1, RFC5, MAD1L1, TARDBP, EXOSC8, TUBB, RPS7, KIF23, MATR3, HNRNPR, SF3B1, RBMXL1, RBM39, HNRNPA1, ZC3H18, RPL6, METTL3,
SMARCC2, RPS27A, HSPA6, KAT7, HNRNPAB, SRSF1, U2AF2, TBL3, MYH9, DDX39A, RPL29, NOP2, HSPA1B, SRRM1, YBX1, METTL14, RPS28, ALDOA, YWHAE, RBMX, UBA1, CCT7, SAFB, RPL11, SNRPD2,
HSPA5, ALYREF, ACTL6A, SF3A1, PDCD6IP, RPLP0, COPZ1, DDX21, SRSF9, RFC4, CBLL1, RPL13, EEF1A1, MDC1, ACTC1, RPL4, POLR1G, THOC1, RPL5, KPNB1, RPS2, PRDX2, HNRNPC, RPS9, HNRNPH3,
RFWD3, TCOF1, PUF60, NUCLEOLIN, YWHAQ, PRPF31, UGDH, YWHAZ, NUMA1, HRNR, VIM, TOP1, CNOT6L, MVP, SNRPE, PAXBP1, SRSF7, HNRNPA3, SNRNP200, RPL7A, SRRM2, RPL35, DDX50, RPS8, PCBP1,
SEPTIN9, RPL14, HSPA4, HSPA8, DSG1, CCT8, PABPC1, NUDT21, PRPF40A, SPATS2, RIF1, THOC2, DHX15, USP39, DCD, HSPA1A, HSPB1, SFPQ, POLR1A, ENO1, LUC7L3, LUC7L, SIMC1, ELAVL1, DDX52,
TRIP13, RPL7, RPS3A, SNRPA, GAPDH, ENO3, RBM15B, H2BC10, FIP1L1, RPL18, TUBB6, PCMT1, ACTB, HP1BP3, ACTN4, FASN, TUBB4B, HNRNPD, PABPC4, HSPA9, RBM15, CPSF7, PARP1, SRSF3, GTF3C1,
RPL8, TUBA3E, TUBA1B, DDX5, NCBP1, WTAP, DDX17, S100A9, MDM2, ILF3, HSPH1, RUVBL1, EXOSC10, LOC728317, HSP90AB1, RBM25, TRIM28, CLTCL1, DDX3X, TPI1, DKC1, PGK1, RNPS1, HSP90AA1, LUC7L2,
RANBP2, XRCC5, RUVBL2, DHX9, DDX3Y, H2AC8, GTF2I, WDR5, PRPF8, RNF20, EIF4A3, P3H1, RPL19, HNRNPUL2, DDX46, GSN, SMARCA5, MDM4, TKT, DIDO1, RAB1B, HSPA1L, RPL28, CDK12, NONO,
SNRPA1, CPSF6, MOV10, SRRT, MKI67
